Organism: Homo sapiens
Source: GTRD 20.06
Method: at least one ChIP-seq meta-cluster of the factor in the promoter, -1000 to +100 bp from the transcription start site

Bound genes (4):
- ENSG00000120709
- HYAL2 (hyaluronidase 2)
- POLR1G (RNA polymerase I subunit G)
- PPP1R13L (protein phosphatase 1 regulatory subunit 13 like)

Factor: HIVEP3 (HIVEP zinc finger 3)
